Organism: Mus musculus
Source: Gene Ontology annotations
Aspect: biological process
Evidence codes: IBA biological aspect of ancestor; ISO sequence orthology

Genes annotated directly (1):
- Acads (acyl-Coenzyme A dehydrogenase, short chain): involved in, IBA; ISO

GO term: butyrate catabolic process
The chemical reactions and pathways resulting in the breakdown of butyrate, the anion of butyric acid.
Identifier: GO:0046359
Synonyms: butanoic acid breakdown; butanoic acid catabolic process; butanoic acid catabolism; butanoic acid degradation; butyrate breakdown; butyrate catabolism
Parent terms: is a butyrate metabolic process; is a short-chain fatty acid catabolic process
